Organism: Homo sapiens
Source: Enrichr library DSigDB
Set type: genes related to a drug: targets, kinase assay hits, perturbation signatures and literature links
Resource: http://tanlab.ucdenver.edu/DSigDB/DSigDBv1.0/

Genes (15):
ATAD5 KLK7 HCRTR1 CYP3A4 CYP1A2 CYP1A1 HSD17B10 CYP2C9 CYP1B1 SMN2 NR0B1 NPC1 NLRP3 RAB9A SMN1

Gene list: 4'-Methoxyflavone CTD 00004320
